Myasthenia gravis
Homo sapiens, Enrichr library Rare Diseases AutoRIF Gene Lists

Set type: genes associated with a disease
Resource: https://amp.pharm.mssm.edu/geneshot/

Genes (110):
- ABO (ABO, alpha 1-3-N-acetylgalactosaminyltransferase and alpha 1-3-galactosyltransferase)
- ACR (acrosin)
- ADRB2 (adrenoceptor beta 2)
- AIRE (autoimmune regulator)
- APC (APC regulator of Wnt signaling pathway)
- APCS (amyloid P component, serum)
- AQP4 (aquaporin 4)
- BAD (BCL2 associated agonist of cell death)
- BCHE (butyrylcholinesterase)
- BCR (BCR activator of RhoGEF and GTPase)
- C2 (complement C2)
- C3 (complement C3)
- C5 (complement C5)
- C9 (complement C9)
- CA2 (carbonic anhydrase 2)
- CASP3 (caspase 3)
- CCL21 (C-C motif chemokine ligand 21)
- CD14 (CD14 molecule)
- CD19 (CD19 molecule)
- CD1A (CD1a molecule)
- CD1D (CD1d molecule)
- CD2 (CD2 molecule)
- CD27 (CD27 molecule)
- CD28 (CD28 molecule)
- CD34 (CD34 molecule)
- CD4 (CD4 molecule)
- CD40 (CD40 molecule)
- CD5 (CD5 molecule)
- CD55 (CD55 molecule (Cromer blood group))
- CD59 (CD59 molecule (CD59 blood group))
- CD69 (CD69 molecule)
- CD80 (CD80 molecule)
- CD86 (CD86 molecule)
- CD99 (CD99 molecule (Xg blood group))
- CHAT (choline O-acetyltransferase)
- CHIA (chitinase acidic)
- CHRNA1 (cholinergic receptor nicotinic alpha 1 subunit)
- CHRNA7 (cholinergic receptor nicotinic alpha 7 subunit)
- CHRNE (cholinergic receptor nicotinic epsilon subunit)
- CIC (capicua transcriptional repressor)
- COLQ (collagen like tail subunit of asymmetric acetylcholinesterase)
- CSF3R (colony stimulating factor 3 receptor)
- CTLA4 (cytotoxic T-lymphocyte associated protein 4)
- CXCL13 (C-X-C motif chemokine ligand 13)
- CXCR5 (C-X-C motif chemokine receptor 5)
- DAP (death associated protein)
- DMD (dystrophin)
- DOK7 (docking protein 7)
- DR1 (down-regulator of transcription 1)
- ECD (ecdysoneless cell cycle regulator)
- FAS (Fas cell surface death receptor)
- FOXP3 (forkhead box P3)
- GAL (galanin and GMAP prepropeptide)
- HLA-A (major histocompatibility complex, class I, A)
- HLA-B (major histocompatibility complex, class I, B)
- HLA-DQA1 (major histocompatibility complex, class II, DQ alpha 1)
- HLA-DQB1 (major histocompatibility complex, class II, DQ beta 1)
- HLA-DRB1 (major histocompatibility complex, class II, DR beta 1)
- HP (haptoglobin)
- ICAM1 (intercellular adhesion molecule 1)
- ICOS (inducible T cell costimulator)
- IL10 (interleukin 10)
- IL15 (interleukin 15)
- IL17C (interleukin 17C)
- IL2 (interleukin 2)
- IL21 (interleukin 21)
- IL21R (interleukin 21 receptor)
- IL2RA (interleukin 2 receptor subunit alpha)
- KIT (KIT proto-oncogene, receptor tyrosine kinase)
- LGI1 (leucine rich glioma inactivated 1)
- LRP4 (LDL receptor related protein 4)
- MAK (male germ cell associated kinase)
- MAL (mal, T cell differentiation protein (MAL blood group))
- MARCO (macrophage receptor with collagenous structure)
- MBP (myelin basic protein)
- MIP (major intrinsic protein of lens fiber)
- MKI67 (marker of proliferation Ki-67)
- MOG (myelin oligodendrocyte glycoprotein)
- MSC (musculin)
- MTM1 (myotubularin 1)
- MUSK (muscle associated receptor tyrosine kinase)
- NOTO (notochord homeobox)
- OMG (oligodendrocyte myelin glycoprotein)
- PDCD1 (programmed cell death 1)
- PML (PML nuclear body scaffold)
- PNP (purine nucleoside phosphorylase)
- POLE (DNA polymerase epsilon, catalytic subunit)
- POMC (proopiomelanocortin)
- PRKN (parkin RBR E3 ubiquitin protein ligase)
- PTPN22 (protein tyrosine phosphatase non-receptor type 22)
- RAPSN (receptor associated protein of the synapse)
- REN (renin)
- RHO (rhodopsin)
- RYR1 (ryanodine receptor 1)
- RYR2 (ryanodine receptor 2)
- RYR3 (ryanodine receptor 3)
- SRC (SRC proto-oncogene, non-receptor tyrosine kinase)
- SRI (sorcin)
- SSB (small RNA binding exonuclease protection factor La)
- STAT3 (signal transducer and activator of transcription 3)
- TEC (tec protein tyrosine kinase)
- TG (thyroglobulin)
- TGFB1 (transforming growth factor beta 1)
- TLR4 (toll like receptor 4)
- TLR9 (toll like receptor 9)
- TNF (tumor necrosis factor)
- TNFSF13B (TNF superfamily member 13b)
- TPO (thyroid peroxidase)
- TTN (titin)
- UBC (ubiquitin C)
